Organism: Mus musculus
Source: Gene Ontology annotations
Aspect: biological process
Evidence codes: IMP mutant phenotype

Genes annotated directly (1):
- Thap11 (THAP domain containing 11): acts upstream of or within, IMP PMID:26876175

GO term: positive regulation of androgen receptor signaling pathway
Any process that activates or increases the frequency, rate or extent of androgen receptor signaling.
Identifier: GO:0160207
Parent terms: is a positive regulation of intracellular steroid hormone receptor signaling pathway; is a regulation of androgen receptor signaling pathway
Regulates: positively regulates androgen receptor signaling pathway
